Organism: Candida tropicalis MYA-3404
Source: Gene Ontology annotations
Aspect: biological process
Evidence codes: IEA electronic annotation

Genes annotated directly: acts upstream of or within, IEA (72):
- RPO21 (DNA-directed RNA polymerase II subunit RPB1)
- ZCF10 (Zcf10p)
- CTRG_02271 (uncharacterized protein)
- MRR1 (Mrr1p)
- CTRG_00281 (DNA-directed RNA polymerase core subunit)
- ZCF20 (Zcf20p)
- CTRG_02199 (uncharacterized protein)
- FGR27 (Fgr27p)
- CTA7 (Cta7p)
- RPB4 (DNA-directed RNA polymerase II subunit)
- CTRG_01168 (DNA-directed RNA polymerase I subunit)
- ZCF24 (Zcf24p)
- RPB7 (DNA-directed RNA polymerase II subunit)
- CTRG_05933
- RPB8 (DNA-directed RNA polymerase core subunit)
- CTRG_00812 (DNA-directed RNA polymerase III subunit)
- CTRG_01279
- ROB1
- CTRG_06236 (polynucleotide adenylyltransferase)
- RPC19 (DNA-directed RNA polymerase core subunit)
- ZCF13 (Zcf13p)
- RPC40 (DNA-directed RNA polymerase core subunit)
- CTRG_00871 (DNA-directed RNA polymerase I subunit)
- CTRG_02712 (uncharacterized protein)
- SUC1
- CTRG_03853 (DNA-directed RNA polymerase II core subunit)
- RPC10 (DNA-directed RNA polymerase core subunit)
- CTRG_01737 (DNA-directed RNA polymerase II core subunit)
- ZCF26 (Zcf26p)
- PPR1 (Ppr1p)
- ZCF29 (Zcf29p)
- CTRG_03281 (uncharacterized protein)
- CTRG_05298 (polynucleotide adenylyltransferase)
- CTRG_04592
- CTRG_05047 (uncharacterized protein)
- CTRG_04456 (DNA-directed RNA polymerase II subunit RPB2)
- ZCF14 (Zcf14p)
- CTRG_04853 (DNA-directed RNA polymerase III subunit)
- CTRG_06108 (DNA-directed RNA polymerase III subunit)
- RPO26 (DNA-directed RNA polymerase core subunit)
- CTRG_00585 (DNA-directed RNA polymerase III core subunit)
- PUT3 (Put3p)
- CTRG_00538 (uncharacterized protein)
- TAC1 (Tac1p)
- ZCF38 (Zcf38p)
- STP2 (Stp2p)
- POL5 (DNA-directed DNA polymerase)
- CTRG_02369
- MRR2 (Mrr2p)
- CTRG_03566 (DNA-directed RNA polymerase core subunit)
- ZCF30 (Zcf30p)
- RPA135 (DNA-directed RNA polymerase I core subunit)
- TEA1 (Tea1p)
- ZCF15 (Zcf15p)
- CTRG_02252 (uncharacterized protein)
- RPO41 (DNA-directed RNA polymerase)
- DAL81 (Dal81p)
- ZCF5 (Zcf5p)
- ASG1 (Asg1p)
- CTRG_05399 (DNA-directed RNA polymerase III subunit)
- STB5 (Stb5p)
- CTF1 (Ctf1p)
- CTRG_03283 (uncharacterized protein)
- CTRG_04782
- RPC11 (DNA-directed RNA polymerase III core subunit)
- SEF1 (Sef1p)
- RPA12 (DNA-directed RNA polymerase I core subunit)
- SET2 (histone methyltransferase)
- ZNC1 (Znc1p)
- CTRG_04517 (DNA-directed RNA polymerase III subunit)
- ZCF25 (Zcf25p)
- CTRG_04230 (uncharacterized protein)

Further genes annotated to more specific terms (33):
- RTF1 (Rtf1p)
- CTRG_03191 (chromatin modification protein)
- CTRG_00276
- TBP1 (TATA-binding protein)
- CTRG_05681 (uncharacterized protein)
- SEN1 (putative DNA/RNA helicase)
- CTRG_00972 (uncharacterized protein)
- CTRG_01089
- CTRG_01397 (TATA-binding protein-associated factor TAF7)
- CTRG_03347
- HHF22 (histone)
- TFG1
- RPC53 (DNA-directed RNA polymerase III subunit)
- SUV3 (ATP-dependent RNA helicase)
- TAF19 (Taf19p)
- BRF1
- MSU1 (Msu1p)
- TAF4 (Taf4p)
- TOR1 (phosphatidylinositol kinase-related protein kinase)
- SUA71
- TOA2
- GCN5 (histone acetyltransferase)
- SUA72 (Sua72p)
- SPT3 (transcriptional regulator)
- SPT6 (chromatin-remodeling histone chaperone)
- TAF60 (Taf60p)
- TBF1 (Tbf1p)
- CTRG_02619 (uncharacterized protein)
- HHF1 (histone)
- CTRG_00709 (uncharacterized protein)
- FHL1 (Fhl1p)
- NGG1 (histone acetyltransferase)
- CDC68 (chromatin-remodeling protein)

GO term: DNA-templated transcription
The synthesis of an RNA transcript from a DNA template.
Identifier: GO:0006351
Synonyms: DNA-dependent transcription; transcription, DNA-dependent; transcription, DNA-templated
Parent terms: is a RNA biosynthetic process; part of gene expression
Child terms with annotated genes: DNA-templated transcription initiation (22); DNA-templated transcription termination (1); DNA-templated transcription elongation (3); transcription by RNA polymerase II (16); transcription by RNA polymerase III (1); mitochondrial transcription (2); rRNA transcription (3)
